Organism: Saccharomyces cerevisiae S288C
Source: Saccharomyces Genome Database phenotype annotations

Genes whose perturbation gives this phenotype (37):
- DNL4 (DNA ligase (ATP) DNL4): null, classical genetics, stationary phase culture PMID:9670033
- MEC3 (Mec3p): null, homozygous diploid, systematic mutation set, X ray irradiation (200 Gy) PMID:12077312
- MMS21 (SUMO ligase MMS21): reduction of function, classical genetics PMID:195865
- MMS22 (Mms22p): null, classical genetics PMID:18069899
- DEF1 (DNA damage-responsive RNA polymerase-degradation factor DEF1): null, classical genetics PMID:18069899
- SET2 (histone methyltransferase SET2): null, classical genetics PMID:16783014
- RPL20A (60S ribosomal protein eL20 RPL20A): null, homozygous diploid, systematic mutation set, X ray irradiation (200 Gy) PMID:12077312
- RAD50 (MRX complex DNA-binding subunit): reduction of function, classical genetics PMID:80746; reduction of function, classical genetics PMID:4606119
- PRP19 (E3 ubiquitin-protein ligase PRP19): unspecified, classical genetics PMID:319480
- RAD53 (serine/threonine/tyrosine protein kinase RAD53): reduction of function, classical genetics PMID:80746; reduction of function, classical genetics PMID:7926756; reduction of function, classical genetics PMID:4606119
- ECO1 (Eco1p): conditional, classical genetics, X ray irradiation (75Gy) | permissive temperature (30°C) PMID:20703090
- YBR099C: null, homozygous diploid, systematic mutation set, X ray irradiation (200 Gy) PMID:12077312
- TDA5 (Tda5p): null, homozygous diploid, systematic mutation set, X ray irradiation (200 Gy) PMID:12077312
- MMS4 (Mms4p): null, homozygous diploid, systematic mutation set, X ray irradiation (200 Gy) PMID:12077312
- RAD9 (chromatin-binding protein RAD9): reduction of function, classical genetics PMID:80746; unspecified, classical genetics PMID:4606119; null, homozygous diploid, systematic mutation set, X ray irradiation (200 Gy) PMID:12077312; 2 more
- SAE2 (ssDNA endodeoxyribonuclease SAE2): null, homozygous diploid, systematic mutation set, X ray irradiation (200 Gy) PMID:12077312
- NAT3 (peptide alpha-N-acetyltransferase complex B subunit NAT3): reduction of function, classical genetics PMID:80746; reduction of function, classical genetics PMID:4606119
- RAD52 (recombinase RAD52): reduction of function, classical genetics PMID:80746; reduction of function, classical genetics PMID:4606119
- HRR25 (serine/threonine protein kinase HRR25): reduction of function, classical genetics, X-irradiation at 5-20 krad PMID:1887218
- MUS81 (Mus81p): null, homozygous diploid, systematic mutation set, X ray irradiation (200 Gy) PMID:12077312
- RAD18 (E3 ubiquitin-protein ligase RAD18): reduction of function, classical genetics PMID:80746; unspecified, classical genetics PMID:4606119; null, homozygous diploid, systematic mutation set, X ray irradiation (200 Gy) PMID:12077312
- EAF1 (Eaf1p): null, classical genetics PMID:18069899
- SRS2 (DNA helicase SRS2): null, homozygous diploid, systematic mutation set, X ray irradiation (200 Gy) PMID:12077312
- YIM1 (Yim1p): null, homozygous diploid, systematic mutation set, X ray irradiation (200 Gy) PMID:12077312
- RAD6 (E2 ubiquitin-conjugating protein RAD6): reduction of function, classical genetics PMID:80746; reduction of function, classical genetics PMID:4606119
- RAD61 (Rad61p): null, classical genetics PMID:12816519; null, homozygous diploid, moderate sensitivity PMID:12816519; null, classical genetics PMID:18069899
- RAD54 (DNA-dependent ATPase RAD54): reduction of function, classical genetics PMID:80746; reduction of function, classical genetics PMID:4606119; null, homozygous diploid, systematic mutation set, X ray irradiation (200 Gy) PMID:12077312
- THR1 (homoserine kinase): null, homozygous diploid, systematic mutation set, X ray irradiation (200 Gy) PMID:12077312
- LIF1 (Lif1p): null, classical genetics, stationary phase culture PMID:9670033
- RAD51 (recombinase RAD51): reduction of function, classical genetics PMID:80746; reduction of function, classical genetics PMID:4606119
- RAD1 (ssDNA endodeoxyribonuclease RAD1): null, classical genetics PMID:6368317; null, homozygous diploid, systematic mutation set, X ray irradiation (200 Gy) PMID:12077312
- RAD59 (Rad59p): null, homozygous diploid, systematic mutation set, X ray irradiation (200 Gy) PMID:12077312
- RAD5 (DNA helicase RAD5): unspecified, classical genetics PMID:4606119; null, homozygous diploid, systematic mutation set, X ray irradiation (200 Gy) PMID:12077312
- NPL6 (Npl6p): null, homozygous diploid, systematic mutation set, X ray irradiation (200 Gy) PMID:12077312
- RAD17 (Rad17p): null, homozygous diploid, systematic mutation set, X ray irradiation (200 Gy) PMID:12077312
- RAD57 (putative DNA-dependent ATPase RAD57): reduction of function, classical genetics PMID:80746; null, classical genetics, reduced temperature (23°C) PMID:7651402; reduction of function, classical genetics PMID:4606119; 1 more
- RAD55 (putative DNA-dependent ATPase RAD55): reduction of function, classical genetics PMID:80746; null, classical genetics, permissive temperature (23°C) PMID:3305159; unspecified, homozygous diploid, permissive temperature (23°C) PMID:3305159; 3 more

Phenotype: X ray resistance: decreased
The level of resistance to X ray exposure.
